Childhood-Onset Remitting Leukodystrophy
Homo sapiens, Rat Genome Database disease ontology annotations

A very rare autosomal dominant disorder characterized in some patients by onset of a metabolic crisis at the end of the first year of life that leads to widespread demyelination and leukodystrophy on brain imaging and a dramatic loss of developmental abilities. Caused by heterozygous mutation in the FBP2 gene on chromosome 9q22.

Identifier: DOID:9005894
Synonyms: CORLK
Parent terms: is a leukodystrophy
Evidence codes: IAGP association of genotype and phenotype

Genes annotated directly (1):
- FBP2 (fructose-bisphosphatase 2): IAGP from ClinVar; IAGP from OMIM; IAGP from ClinVar PMID:25741868
